bile duct
Homo sapiens, Harmonizome dataset TISSUES Text-mining Tissue Protein Expression Evidence Scores

Any of the ducts that convey bile in and from the liver. (BRENDA Tissue and Enzyme Source Ontology, BTO_0000122)

Set type: tissue
Association: protein-tissue associations from automated text-mining of biomedical literature
Measurement: association by text-mining

Genes (839):
ALPG, ALPL, ALPP, KRT19, GGT1, KRT7, GOT1, ABCB4, GOT2, AFP, ALB, ABCB11, PKHD1, GGT2P, SCTR, CCK, NR1H4, ABCC2, SLC10A1, JAG1, SLC10A2, PCNA, ABCC3, KRAS, NRAS,
KRT20, MUC2, TP53, CYP7A1, MUC6, TGFB1, PRKCSH, CFTR, MUC1, GCG, TNF, ABCC4, HRAS, SLCO1C1, SLCO4A1, TIMP1, KRT8, NT5E, SST, CD79A, GUSB, MUC5B, NOTCH2NLA, NOTCH2, TJP1,
GPBAR1, IL6, SOBP, SEC63, GSTA3, GSTA4, AQP1, GSTA1, F2, NCAM1, GSTA2, LAP3, RNASE2CP, CHGA, SOD2, DPP4, MET, GAST, CHRM3, AQP8, CCN2, HNF1B, CDH1, NOS3, CLTC,
INS, ATP8B1, MMP2, S100A4, NR0B2, NOTCH1, SLCO1B1, SLC51A, PPY, CASP3, SLC4A2, S100P, CAT, OCLN, SYP, SLCO1A2, ONECUT1, SORD, KRT18, CLDN7, CD34, ICAM1, FN1, AKT1, CDKN2A,
PPFIBP2, ABCB1, CCND1, EPCAM, CD68, ELOVL6, UGT1A1, PROM1, DNAH8, BAX, GCFC2, CD4, CLDN1, PKD1, ENO2, CDX2, MPO, SOX9, TLR4, MMP9, SLCO1B3, ABCG2, ZNF135, HNF4A, HMOX1,
EDN1, AMY2A, KRT39, MSN, SLC51B, SMAD2, CTSB, DNTT, ATP7B, VEGFA, IL1B, GJB1, CYP1A2, SMAD4, PDHX, UGT1A6, MLN, CCL2, ABCG8, FABP6, GPX5, GPX1, UGT1A7, TF, PTGS2,
GPX4, ADGRL4, UGT1A10, TNFSF10, UGT1A8, UGT1A5, BBS2, UGT1A4, VPS33B, FOXL1, CEACAM1, PTPRE, ATP7A, MSLN, CYP1A1, FASLG, DLAT, UGT1A9, ANPEP, TGFBR2, CD44, TBXAS1, MMP7, PLA2G1B, NR1I3,
MMP13, INHBC, NPHP3, CX3CL1, GJB6, HES1, TMPRSS15, CTSF, PGRMC1, SEPSECS, CCKAR, TAC1, GRP, SLC45A2, PKM, SHC3, RDX, ABCG5, UGT2B4, EGFR, PROX1, RAB11A, SMUG1, CYP8B1, PIDD1,
PCCA, HBA2, TAT, GSTP1, EDA, HBA1, STAT3, AQP9, SBDS, PKD2, BCL2, TIMP2, CYP2E1, EDNRB, CYP2B6, NPS, CA2, SPP1, OGDH, THY1, ERBB2, PDGFB, SLC35A2, MPIG6B, HLA-C,
CYP3A4, FKBP2, GPC3, CTNNB1, EPGN, SOX17, CRP, PPARG, PRLR, PSMD10, FTL, GLB1, DEFB1, UGT1A3, PKD1P6, TUBE1, FTH1, NISCH, PNLIP, IFNA2, HNF1A, IGF1, VIP, GNAS, TOMM22,
NR1I2, VCAM1, CLEC3A, PIGA, MTOR, PRSS1, GSTM2, POMC, RNASEH2A, PTGIS, ACE, IFNA1, ENTPD8, HHEX, JUN, CCN3, ALPI, CLEC2B, FOXP3, CASP8, CLEC10A, ACP3, SPINT1, SMAD7, MAFG,
CDKN1A, CD40, CMAS, PPARA, F8, TMEM102, PLAU, GSS, GLUL, DECR1, MMP1, IGDCC4, CLDN4, NOS2, CHRM4, MUC4, TFF3, ARMC9, ITGA6, FOXA3, RNF43, HGS, IL10, SRY, EDNRA,
KCTD9, FOXM1, PRMT1, BCL2L1, SLC50A1, MMP3, GRHL2, HMGCR, F3, REN, RHBG, ADCY2, NPY, GAL, GJA1, G6PC1, AMY2B, SLC23A1, NPPA, TJP2, VPS18, TMEM59, NTS, IGLV5-48, PDGFRB,
CD40LG, MKI67, TRPV4, RELT, TDO2, CGN, SLC15A2, PTEN, SLC4A4, ACE2, PDGFC, NOS1, ITGA2, SMAD3, SPINK1, TGFBR1, DHRS9, AFG2A, MSR1, CP, G6PD, KRT14, FSCN1, HLA-A, ABCD3,
HLA-B, ASXL1, HGF, MME, MMP14, BUD23, IGF2, ANXA1, CPS1, KIF12, B3GAT1, NOTCH4, ANXA5, PTCH1, FBN1, BBS7, CX3CR1, FBLN2, SLC15A3, DMBT1, ADH6, BTC, S100A9, SERPINA1, HP,
ADCY8, CLDN10, NKX2-1, EZH2, B2M, PKLR, ABO, KEAP1, RHCG, HOOK2, LIG3, ANXA2, HPR, ONECUT3, SLCO5A1, PLG, SLCO2B1, NOTCH3, TTR, ITGAM, CD86, BCHE, LGR5, AQP4, FECH,
ADCY6, MAT2A, RFNG, NR5A2, PEX14, AHR, UBE2K, RBP1, MRPS7, ITGB2, TNC, PER1, SNRNP27, ZC3HAV1, MYD88, IGLV1-47, IDH2, ARSH, TLR3, STK11, HPGDS, GCLC, VEGFC, EPHX1, C19orf48P,
VDR, TXN, DDAH1, PDSS1, NRCAM, MIR95, CCL4, RUNX3, CCL25, CD163, GRN, AQP2, PDGFD, CALCA, RPS6KB1, MUC7, CYP27A1, SP100, SLC25A16, LYZ, PRRC2A, HAS1, EBAG9, ESR1, SLC5A1,
SLC25A13, GP1BA, GAPDH, MAP3K2, SYCN, NOX1, SQSTM1, AOC3, EZR, SERPINE1, MDK, RPS5, HRH4, BBS5, SLC15A4, PCBD1, INF2, TPK1, SSTR2, KCNIP4, CXCL8, IL2RA, CNR1, MAP3K8, RAET1E,
HLX, FSCN3, CELA1, NID1, MGAM, APOB, CBS, NF2, MYO1A, NHERF1, ENO1, APOA1, CADM1, TIMP3, SCARB1, MYO5B, FSCN2, ARL6, TACR1, CLDN18, IGF2R, SLC22A8, INTS11, SLC5A12, BID,
DSTN, PTF1A, SOCS2, LGALS14, PYGB, AQP3, PYGL, MAPK3, TNFRSF10A, HRH3, GOPC, GGA3, IL12A, CDK2, NAT1, AMBRA1, IFT88, CDKN1B, ROS1, PARP1, HDAC6, MBD2, CLDN3, EIF4E, MGAT5,
XIAP, TFF1, CASP9, SHC2, MIR93, IGF1R, SLC26A1, ABAT, AGR3, CDC25A, AGRN, USP14, ASPH, GABRP, PSMC6, CDH22, ATP6V0A1, SULT1E1, ZSCAN18, RRM2B, AANAT, EXOC2, SSTR5, NUPR1, SDHB,
GPC6, NAE1, AGR2, IFNLR1, SPRR2A, CALM3, CALM2, CALM1, WNT3, MAB21L2, CFLAR, SSTR1, MIR98, NPNT, AQP12A, CFC1, P2RY2, ITGB4, WNT3A, WNT2, MIR21, RHOC, IL12RB2, IL10RB, GLP1R,
RASGEF1A, CSRP2, SND1, SSTR3, COL9A3, COL8A1, P2RX4, EPHA8, TBX3, FOXA2, RYR1, KLB, RGMB, IGKV3-20, GPR55, RAD51AP1, CASP4, STYK1, FKBP7, FKBP9, AOPEP, WTAP, LAMB1, SYNM, SMO,
ESR2, FKBP6, RPSA, RIPK4, TNFRSF12A, DLK1, UBE2M, FKBP3, UBA3, LAMB2, CASP10, OGG1, RPS6KA1, TFF2, SHANK1, FLOT1, SLC9A6, CXCR6, ETS1, BIRC5, IKBKG, IL32, SRC, CEACAM6, WNT7B,
TYRO3, AQP6, SERPINA3, PDCD4, HPGD, RIPK3, CCL15, RAP1A, LIM2, ANXA4, SLC9A2, SLC9A9, COPS5, CXCL16, RAB25, ANXA13, HMX1, AK7, NEK8, SHANK2, CAMK2B, MAML1, FKBP10, CDK5, ANXA8L1,
CRY1, LRG1, GLI1, NTPCR, CKS2, EIF2AK3, MARK2, MON1A, GNAT3, MIR25, BTF3, AHCY, API5, SSX4B, SSX4, GCOM1, PCYT2, SCG3, UBE2S, METAP2, MAN2A1, GMDS, STK3, DCXR, ACOX3,
FHIT, SCGB2A1, HGFAC, MIR19A, MS4A3, HAVCR1, S100A6, ANXA6, HLA-E, STK26, CXCL12, NEK2, CSE1L, ITGB6, FABP1, ABCC11, DCK, LAMB3, VIPR2, TSPAN8, RERE, MMP28, MAGEA3, GLI2, CDO1,
UPRT, S100A2, HFE, ECM1, PYCARD, ICOSLG, PPARD, KRT84, CRYZ, PRDM2, DCLK1, C2, ZNHIT2, BCL2L11, EGR1, CASP7, LOXL2, GUCY2C, HES6, FGF2, NPR1, HHIP, PPP1R15A, MT1X, TLK1,
RXRB, HPCAL1, S100A11, PBK, TNFRSF21, PERP, TMBIM4, PTPRJ, CD274, TNFRSF1A, DIABLO, F2RL1, L1CAM, ZFYVE9, SUZ12, SLC7A5, ENTPD3, RHCE, AREG, SEMG1, CDC42, MAT1A, BBC3, IL12B, RECK,
PPL, PRDX1, SDC3, MAPK8, CDK11A, CELA3B, HSP90AA1, PENK, TNFRSF6B, NHERF2, LGALS3, E2F1, TBX1, ENO3, PEMT, HPD, LCN2, AMY1C, AMY1B, AMY1A, SLC25A20, CYP24A1, MTNR1A, FLOT2, RBX1,
CYP3A7, NID2, MIB1, BIRC3, STIP1, DSP, DYNC1I2, MIR221, S1PR2, CDH2, RHD, FGFR4, PRDX2, MYLK, CYP2R1, ROCK2, SLC9A5, FAH, RAPGEF4, DAPK1, EXT1, LGALS7, CLOCK, TECR, NPY1R,
LGALS1, TCF4, MESP1, CITED1, SFN, SHANK3, GCNT4, LPO, CTSH, SDC1, SLC34A2, HEXD, AQP5, LAMA5, TFR2, CEBPB, NFIB, TPM1, NFIA, TNFRSF10B, AQP7, VCL, UGP2, NAT2, IFITM1,
TERT, PRKN, MIR17, SH2D3A, PTPN3, POLG, AP1M2, CKS1B, EIF3A, P2RY6, WNT5A, EPHA5, ENTPD1, ATP11A
